fascia adherens
Sus scrofa, Gene Ontology annotations

A cell-cell junction that contains the transmembrane protein N-cadherin, which interacts with identical molecules from neighbouring cells to form a tight mechanical intercellular link; forms a large portion of the intercalated disc, the structure at which myofibrils terminate in cardiomyocytes.

Identifier: GO:0005916
Parent terms: is a cell-cell junction; part of intercalated disc
Aspect: cellular component
Evidence codes: IBA biological aspect of ancestor; IEA electronic annotation; ISS sequence or structural similarity

Genes annotated directly (2):
- CTNNA3 (catenin alpha 3): is active in, IBA | located in, IEA
- VCL (vinculin): located in, ISS

Genes annotated directly: located in, IEA (6):
- GJA1 (gap junction protein alpha 1)
- CDH2 (cadherin 2)
- CTNNB1 (catenin beta 1)
- NRAP (nebulin related anchoring protein)
- DES (desmin)
- SPTAN1 (spectrin alpha, non-erythrocytic 1)
